Organism: Homo sapiens
Source: Harmonizome dataset DisGeNET Gene-Disease Associations
Set type: disease
Association: gene-disease associations curated from genetic association studies
Measurement: genetic association by data aggregation from genome-wide association and other genetic association studies

Genes (12):
MAOB, ESR1, PGR, IL6, LTA, AVP, TNF, ACE, MAOA, SDS, APOE, NOTCH3

Gene list: Tension Headache
Link: https://www.disgenet.org/browser/0/1/0/C0033893
